Disease: extrahepatic bile duct adenocarcinoma
Species: Homo sapiens
Database: Rat Genome Database disease ontology annotations
Description: An extrahepatic bile duct carcinoma that derives from epithelial cells of glandular origin.
Identifier: DOID:3495
Synonyms: adenocarcinoma of extrahepatic bile duct; extrahepatic cholangiocarcinoma; extrahepatic cholangiocarcinomas
Parent terms: is a extrahepatic bile duct carcinoma; is a bile duct adenocarcinoma
Evidence codes: IAGP association of genotype and phenotype; IEP expression pattern

Genes annotated directly (4):
- BAP1 (BRCA1 associated deubiquitinase 1): disease progression, IAGP PMID:25536104
- PBRM1 (polybromo 1): disease progression, IAGP PMID:25536104
- RAC1 (Rac family small GTPase 1): IEP PMID:21537609
- SLC7A5 (solute carrier family 7 member 5): disease progression, IEP PMID:24890221
